GO term: S-adenosylmethionine biosynthetic process
Species: Gallus gallus
Database: Gene Ontology annotations
Description: The chemical reactions and pathways resulting in the formation of S-adenosylmethionine, S-(5'-adenosyl)-L-methionine, an important intermediate in one-carbon metabolism.
Identifier: GO:0006556
Synonyms: S-adenosyl methionine biosynthesis; S-adenosyl methionine biosynthetic process; S-adenosylmethionine anabolism; S-adenosylmethionine biosynthesis; S-adenosylmethionine formation; S-adenosylmethionine synthesis
Parent terms: is a sulfur compound biosynthetic process; is a S-adenosylmethionine metabolic process
Aspect: biological process
Evidence codes: IBA biological aspect of ancestor; IEA electronic annotation; ISS sequence or structural similarity

Genes annotated directly (5):
- MAT1A (methionine adenosyltransferase 1A): involved in, IEA; IBA
- MAT2B (methionine adenosyltransferase 2B): involved in, IBA; IEA
- MAT2L (methionine adenosyltransferase 2 like): involved in, IEA; IBA
- MAT2L2 (methionine adenosyltransferase 2 like 2): involved in, IEA; IBA
- METTL16 (methyltransferase like 16): acts upstream of, ISS
